Organism: Homo sapiens
Source: Human Phenotype Ontology gene annotations

Genes with this phenotype in their diseases (1):
- SPATA16 (spermatogenesis associated 16): spermatogenic failure 6 (OMIM:102530)

Phenotype: Decreased acrosin in sperm head
A reduced amount of the enzyme acrosin in the sperm head acrosome. The acrosome is an organelle in the anterior half of the head of spermatozoa, and acrosin is a protease that contributes to the digestation of the zona pellucida in the fertilization process.
Identifier: HP:0031136
Parent terms: is a Abnormal sperm head morphology
